Organism: Mus musculus
Source: Alliance of Genome Resources disease annotations
Evidence codes: IEA electronic annotation

Associated genes (1):
- Rilpl1 (Rab interacting lysosomal protein-like 1): implicated via orthology, IEA based on RILPL1 (Hsa)

Disease: oculopharyngodistal myopathy 4
An oculopharyngodistal myopathy that is characterized by progressive ptosis, ophthalmoparesis, facial and masseter weakness, and muscle weakness of the distal limbs and that has material basis in heterozygous trinucleotide repeat expansion (CGG) in the 5-prime untranslated region (UTR) of the RILPL1 gene on chromosome 12q24.
Identifier: DOID:0081300
Synonyms: OPDM4
Parent terms: is a autosomal dominant disease; is a oculopharyngodistal myopathy
